MP_ABNORMAL_SPLEEN_MORPHOLOGY
Mus musculus, MSigDB 2026.2.Mm, Mammalian Phenotype Ontology

any structural anomaly of the organ that functions to filter blood and to store red corpuscles and platelets

Exact source: MP:0000689

Members (1613):
1700025G04Rik 1700034E13Rik A2ml1 Aadac Aadacl4 Abca1 Abca5 Abcb4 Abcc10 Abcc4 Abcg5 Abcg8 Abhd13 Abhd17c Abl1 Abraxas2 Abtb1 Acad10 Ace2 Ackr3 Ackr4 Acoxl Acsl5 Acss3 Acvr2b
Adamts1 Adamts2 Adamtsl3 Adar Adarb2 Add2 Adgrf1 Adgrg3 Adh6a Adk Adnp2 Adrb2 Afap1l2 Afdn Agbl4 Agpat2 Agpat5 Agtpbp1 Agtr1a Ahr Ahsp Aicda Aif1 Aif1l Aim2
Aimp1 Aire Ajm1 Ajuba Ak7 Akap12 Akap13 Alkbh1 Alox15 Alox5 Aloxe3 Alpl Amelx Amer1 Amtn Ank1 Ankrd31 Ano5 Anxa1 Ap1b1 Ap4e1 Apbb1ip Apc Apcs Apobec1
Apoe Arf4 Arg2 Arhgap1 Arhgap28 Arhgef1 Arhgef2 Arid1b Arid3a Arid4a Arid5b Arl16 Armh4 Asah1 Asb1 Asb4 Asb7 Ascc2 Ascl5 Asic2 Asic3 Asl Asxl1 Atf2 Atl2
Atm Atp1a1 Atp2b1 Atp4a Atp5f1b Atp5mg Atp7a Atp8b1 Atr Azgp1 B3gnt5 B3gnt7 B4galt1 B9d2 Bach2 Bag3 Bag4 Bank1 Barx1 Bax Baz2a Bbc3 Bbs12 Bbs5 Bccip
Bcl10 Bcl2 Bcl2l11 Bcl2l12 Bcl3 Bcl6 Bco2 Bdp1 Becn1 Bhlhe40 Bhmt Bicdl1 Bicdl2 Bin3 Birc3 Blnk Bltp1 Bmal1 Bmf Bmi1 Bmp3 Bnc1 Bnip3l Bnip5 Bok
Bpgm Braf Brat1 Brca2 Brd10 Brwd1 Bscl2 Bsg Bst2 Btbd16 Btbd18 Btbd7 Btg1 Btk Btnl4 Bub1b Bud13 C1ql2 C1qtnf1 C3 C4b C5ar1 C9orf72 Cabin1 Cabp1
Cacna1a Cacna1g Cacna1i Cacna2d1 Cacna2d2 Cacnb4 Cactin Cacybp Calb1 Camk1d Camk4 Cand1 Canx Card11 Card14 Cars1 Casp14 Casp8 Cbfa2t3 Cbfb Cbl Cbx1 Cbx5 Ccdc110 Ccdc124
Ccdc154 Ccdc198 Ccdc25 Ccdc39 Ccl17 Ccl21a Ccl25 Ccl28 Ccn3 Ccne1 Ccr2 Ccr3 Ccr6 Ccr7 Cd19 Cd200 Cd209a Cd209c Cd22 Cd247 Cd24a Cd27 Cd28 Cd2ap Cd34
Cd36 Cd37 Cd38 Cd3g Cd4 Cd40 Cd40lg Cd47 Cd5 Cd72 Cd79a Cd79b Cd84 Cd86 Cdca7l Cdcp2 Cdh17 Cdh3 Cdk10 Cdk12 Cdk6 Cdk7 Cdkl2 Cdkn1a Cdkn1b
Cdkn1c Cdkn2a Cdkn2b Cdkn2c Cebpa Cebpb Cep290 Cep76 Cer1 Cers1 Ces1c Cfap161 Cfap47 Cfap53 Cfc1 Cftr Champ1 Chd2 Chd5 Chd8 Chfr Chic2 Chmp2b Chordc1 Chst10
Chst2 Chsy1 Chtop Chuk Churc1 Ciao2b Cideb Cimap1b Ciroz Cish Cited2 Clasp1 Clcnkb Cldn12 Clip2 Cln8 Clnk Clock Clrn1 Cnga3 Cngb3 Cnot6l Cobll1 Cog5 Cog6
Col10a1 Col1a2 Col27a1 Col2a1 Col4a5 Col5a2 Col9a3 Colec12 Cops8 Coro1a Cox14 Cox6b1 Cp Cpne5 Cpox Cr2 Creb3l2 Crebbp Crh Crlf2 Crocc2 Csf1 Csf1r Csf2 Csmd3
Csnk2a2 Cst6 Ctc1 Ctdspl2 Ctla4 Ctsa Ctsd Ctsg Ctss Cul4a Cul5 Cul9 Cwc22 Cxadr Cxcl13 Cxcr2 Cxcr4 Cxcr5 Cyb561d2 Cybb Cycs Cyld Cyp19a1 Cyp1a1 Cyp21a1
Cyp2ab1 Cyp2c70 Cyp2f2 Cyrib Cys1 D030056L22Rik Dach2 Dact2 Dagla Daw1 Dbnl Dcaf15 Dcaf5 Dcaf8 Dcc Dck Dclre1c Dcun1d1 Ddost Dedd Def6 Dennd10 Dennd5b Dgcr2 Dhcr7
Dhfr Dhx40 Dhx8 Diaph1 Dicer1 Dido1 Dis3l Disc1 Disp3 Dkc1 Dkk1 Dlk1 Dlx2 Dmd Dnaaf4 Dnah11 Dnah5 Dnai1 Dnai3 Dnajc11 Dnajc15 Dnase1 Dnase1l2 Dnase1l3 Dnmbp
Dock10 Dock11 Dock2 Dock8 Dohh Dph6 Dpp9 Dppa1 Drc1 Drd2 Drd3 Drgx Dtx1 Duox2 Dusp16 Dusp22 Dusp6 E2f2 E2f6 Ebf1 Ebf2 Ebna1bp2 Eef1a2 Efemp1 Efhd2
Egln1 Egr1 Eif2a Eif2ak1 Eif2ak2 Eif2d Eif2s2 Eif4g1 Elavl1 Eme1 Enkur Enpp1 Entpd1 Epas1 Epb41 Epb42 Epg5 Epgn Epha3 Epha6 Ephb1 Ephb2 Epo Epor Eppin
Eps15 Erap1 Ercc1 Ercc2 Ercc5 Erg Erlin1 Esr1 Esr2 Esrra Esyt2 Etfb Etnk1 Ets1 Etv6 Evc Evc2 Ewsr1 Exoc6 Extl3 Eya2 Ezh2 F9 Fa2h Fads2
Fah Faim2 Fam120c Fam124a Fam161b Fam167a Fam185a Fam209 Fam210b Fam227b Fam3d Fam53a Fam76b Fam81a Fancc Fancd2 Fancg Fancm Fas Fasl Fastkd2 Fat3 Faxdc2 Fbn1 Fbrsl1
Fbxl3 Fbxl5 Fbxo25 Fbxo7 Fbxw16 Fbxw18 Fbxw20 Fbxw9 Fcamr Fcgr2b Fcmr Fcrla Fdx2 Fech Fen1 Fer Fgd5 Fgf13 Fgf14 Fgf20 Fgf23 Fgf7 Fgfr2 Fgl2 Fhip2b
Fig4 Fkbp11 Fkbp4 Flcn Fli1 Flt3 Flt3l Flvcr1 Fmo3 Fmo5 Fnip1 Focad Fos Foxg1 Foxh1 Foxn1 Foxn4 Foxo3 Foxp3 Foxr1 Foxred1 Fras1 Fsd2 Fshr Ftx
Fubp1 Fxr1 Fyn Fzd9 G2e3 Gabpb2 Gabra5 Gabrg1 Gadd45b Gadl1 Gak Galnt1 Galnt13 Galnt3 Galr1 Gapt Gapvd1 Garem1 Garin1a Garin2 Gars1 Gata1 Gba1 Gcnt1 Gdf11
Gdf6 Gdnf Gdpd5 Gfi1b Ggct Ggt1 Gh Ghr Gigyf2 Gimap5 Git2 Gja1 Gja6 Gjb4 Gjb6 Glb1 Glmp Glra1 Glrb Gls2 Gm10851 Gm5148 Gm5544 Gnai1 Gnb1l
Gnb4 Gngt2 Gnl2 Gnptab Gnrh1 Golph3 Golt1b Gon4l Got2 Gp2 Gpatch3 Gpatch4 Gpc3 Gpi1 Gpld1 Gpr132 Gpr146 Gpr83 Gpx7 Grb14 Grik3 Grk6 Gsdma3 Gstcd Gstk1
Gstm4 Gstz1 Gt(ROSA)26Sor Gtf2ird1 Gulo H2-Ab1 H2bc4 H4c1 Hamp Havcr1 Havcr2 Hax1 Hcfc2 Hcls1 Hcst Hddc3 Hectd3 Hells Hephl1 Hfe Hgsnat Hhat Hhip Hif1an Hjv
Hk1 Hmga1 Hmgb1 Hmox1 Hmox2 Hook1 Hormad2 Hoxa9 Hoxb4 Hoxc13 Hprt1 Hps6 Hs3st3b1 Hsd17b3 Hsd17b4 Hsh2d Hspbap1 Hspg2 Htra2 Hyal2 Ica1 Icos Icosl Id3 Idh3g
Ids Idua Ifi208 Ifnb1 Ifng Ifngr1 Ifnk Ift140 Ift70b Igf2bp1 Igfbp2 Ighm Igkc Igll1 Iglon5 Ikbkg Ikzf1 Ikzf3 Il10 Il10rb Il17a Il17rc Il18bp Il1r1 Il2
Il21 Il2ra Il2rb Il2rg Il31ra Il6st Il7 Il7r Inca1 Ing1 Ing2 Ing5 Inpp5d Invs Ipo7 Iqcm Irag1 Ireb2 Irf1 Irf4 Irf8 Isx Itch Itfg2 Itga2b
Itgad Itgal Itgb2 Itgb3 Jade2 Jak1 Jak2 Jak3 Jarid2 Jkamp Junb Kat6a Katnal1 Katnal2 Kbtbd11 Kcna10 Kcne2 Kcnh8 Kcnn4 Kcnt1 Kcnt2 Kdelr1 Kdm1a Kdm3a Kif15
Kif16b Kif9 Kiss1r Kit Kl Klf1 Klf13 Klf3 Klhl1 Klhl6 Klk8 Klrg2 Klrk1 Kmt2a Kmt2e Knop1 Kpna2 Kras Kremen1 Krt1 Krt34 Krt72 Krt8 Krtap7-1 Krtap9-5
Lag3 Lair1 Lamp1 Lamp2 Larp1 Lat Lat2 Lax1 Lbp Lbr Lcmt1 Lcn2 Ldha Lefty2 Lemd2 Lep Lepr Lgals2 Lgals9 Lgmn Lgr6 Lhcgr Lhx5 Lig1 Lig4
Limk1 Lipa Lipt1 Lmna Lmod3 Loricrin Lrfn2 Lrig3 Lrp11 Lrp4 Lrp6 Lrrc17 Lrrc56 Lrrc8a Lrrc8c Lrrk1 Lrrtm2 Lta Ltb Ltbp3 Ltbp4 Ltbr Ltf Luc7l Ly6a
Lyn Lyrm2 Lyz2 Lztr1 M6pr Macroh2a2 Mad2l1 Maf Magt1 Malt1 Maml1 Man2a1 Man2b1 Map3k14 Mapkapk2 Mapkapk3 Mapkbp1 Marchf3 Marco Mark2 Mark4 Marveld2 Marveld3 Mavs Mb21d2
Mbd2 Mboat2 Mc2r Mcidas Mcl1 Mcm2 Mcm4 Mcts1 Mdc1 Mdm2 Med28 Mefv Megf8 Meis3 Mertk Mesd Metap1 Metrn Mettl14 Mettl23 Mettl25 Mettl4 Mfap2 Mfge8 Mfng
Mfsd1 Mfsd2b Mfsd8 Mgat2 Mgat4d Mgrn1 Mgst2 Mid2 Mir142hg Mir144 Mir146 Mir155 Mir451a Mitf Mks1 Mlh1 Mlkl Mllt10 Mllt6 Mmab Mmp13 Mmp15 Mmp2 Mmp20 Morf4l1
Mpig6b Mpl Mpp1 Mpv17l2 Mpzl3 Mrgprb2 Mri1 Mroh8 Ms4a8a Msi2 Mst1r Mstn Msto1 Mtap Mtarc1 Mtmr11 Mtor Mtss1 Mvk Mxi1 Myb Mybl1 Myc Myct1 Myoz1
Naa10 Nabp2 Nadsyn1 Nalcn Napa Nav1 Naxe Nbeal2 Ncaph2 Ncf1 Ncf2 Nckap1l Ncoa2 Ncoa3 Ncor2 Ndfip1 Ndrg3 Nedd9 Nelfa Nemp1 Nemp2 Neu1 Neurl4 Nexmif Nfat5
Nfatc2 Nfe2 Nfe2l2 Nfic Nfil3 Nfkb1 Nfkb2 Nfkbia Nfkbib Nfkbid Nfkbiz Ngp Nhej1 Nhlh2 Nhsl2 Niban1 Nipal2 Nisch Nkx2-3 Nkx2-5 Nkx3-2 Nlk Nlrc5 Nlrp12 Nlrp1a
Nlrp3 Nlrp9b Nlrx1 Nmi Nmnat3 Nmt1 Nnmt Nodal Nol3 Nos3 Notch2 Notch3 Notum Npc1 Npm1 Npr2 Npy1r Npy2r Nr1h4 Nras Nrde2 Nsd3 Nsmce1 Nsun5 Nt5e
Ntn4 Nub1 Nucb1 Nuggc Nup155 Nxnl2 Oas1c Obox7 Oca2 Ociad1 Odad2 Odad3 Odaph Olah Oprl1 Or1e1c Or9g4 Orai1 Ormdl3 Osr1 Otop1 Otulin P2ry14 Pabir2 Padi4
Pah Pals2 Pamr1 Pank2 Panx2 Pappa2 Parl Parp1 Parp14 Parp2 Parva Patz1 Pawr Pax9 Paxx Pbx1 Pcgf2 Pcgf3 Pclaf Pcm1 Pcmt1 Pcmtd2 Pcsk1 Pdcd1 Pdcd6ip
Pdgfc Pdha2 Pdia6 Pdik1l Pdk2 Pdlim7 Pdpk1 Pebp1 Pecam1 Peli1 Pex26 Pfdn1 Pfkm Pgap3 Pgcka1 Pglyrp4 Pgm3 Phactr1 Phc1 Phf19 Phf20 Phf20l1 Phka1 Phrf1 Pi16
Pias1 Picalm Pierce1 Piezo1 Pik3ap1 Pik3c2a Pik3cd Pikfyve Pitx2 Pja2 Pkd2 Pkhd1 Pklr Pkn1 Pknox2 Pla2g15 Pla2g5 Plaat3 Plcb1 Plcb2 Plcd1 Plcg2 Pld4 Plek2 Plekha5
Plscr4 Plxna4 Plxnc1 Pnp Pnpla5 Podxl2 Pofut2 Polb Pole Pole2 Pole3 Pole4 Polq Pomc Pomk Pou2af1 Ppbp Ppia Ppil1 Ppm1d Ppp1r15a Ppp1r18 Ppp2r5a Ppp2r5c Ppp4r3b
Ppp5c Ppt1 Ppt2 Pramel12 Prc1 Prdm13 Prdm4 Prdm8 Prdx1 Prdx2 Prep Prf1 Prkaa1 Prkaa2 Prkab1 Prkag1 Prkcd Prkcz Prkdc Prkg1 Prnp Procr Proser2 Prr23a4 Prrg4
Prss21 Prss33 Prss35 Prss48 Prss55 Psap Psca Psd Psip1 Psmb10 Psmb11 Pspc1 Psph Pstpip1 Pstpip2 Ptch2 Ptchd1 Pten Ptf1a Ptgs1 Ptgs2 Ptp4a1 Ptp4a2 Ptp4a3 Ptpn11
Ptpn2 Ptpn22 Ptpn6 Ptprb Ptprc Ptprj Ptprz1 Pttg1 Pura Pus1 Qsox1 Rab13 Rab2a Rab39b Rabgap1 Rabl3 Rac1 Rad50 Radil Raf1 Rag1 Rag2 Ranbp17 Rap1gap Rapgef6
Rarres1 Rasa3 Rasgrp1 Rassf2 Rassf5 Raver1 Rbbp4 Rbl1 Rbm10 Rbm20 Rbm22 Rbm38 Rc3h1 Rcbtb2 Recql4 Rel Rela Relb Retreg2 Rffl Rfk Rftn1 Rgl1 Rgs1 Rgs13
Rgs2 Rgs4 Rgs9 Rhbdf1 Rhobtb3 Rhof Rhoh Rigi Rims4 Rinl Ripk1 Rit1 Rmrp Rnase11 Rnaseh2a Rnaset2b Rnd2 Rnf10 Rnf115 Rnf128 Rnf168 Rnf20 Rnf223 Rnf43 Rnf5
Rnf8 Rnft2 Ror1 Rora Rorc Rpe Rpgrip1l Rpl12 Rpl27a Rps12 Rps19bp1 Rps27l Rpusd2 Rragc Rras2 Rrm2b Rttn Runx1 Runx2 Ryr1 Ryr2 S100a3 S1pr2 Sac3d1 Sacs
Samd9l Sash3 Satb1 Scarb1 Scarf1 Scg5 Scn8a Scyl1 Sec24b Sele Selenbp1 Selenop Sell Selp Sema4d Septin5 Serpinb9 Serpinc1 Serpinf1 Serpini2 Sesn1 Sf3b1 Sfn Sgpl1 Sgsh
Sh2b3 Sh2d1a Sh2d3c Sh3bp2 Sharpin Shld1 Shmt2 Siglec1 Sinhcaf Sipa1 Sirpa Sirt1 Sirt6 Six1 Ska1 Skic8 Skida1 Skil Slc11a1 Slc11a2 Slc12a5 Slc14a1 Slc19a1 Slc20a1 Slc22a29
Slc25a23 Slc25a46 Slc29a3 Slc2a10 Slc2a5 Slc37a4 Slc38a7 Slc3a1 Slc40a1 Slc48a1 Slc4a1 Slc4a10 Slc4a4 Slc51b Slc6a4 Slc7a7 Slc9b1 Slco4c1 Slfn14 Slitrk5 Smad3 Smap1 Smcr8 Smg1 Smg6
Smpd1 Smurf2 Snap25 Snca Snd1 Snhg14 Snord50a Snord50b Snx27 Socs1 Socs3 Son Sord Sos1 Sox11 Sox14 Sox8 Sp4 Sp6 Sp7 Spdye4b Spi1 Spib Spic Spin4
Spink1 Spink13 Spmip2 Spo11 Sppl2a Spred1 Spred2 Spta1 Sptb Srd5a2 Srp14 Srpx Srsf5 Sstr2 Ssu2 St3gal2 St6gal1 St6galnac2 St8sia6 Stag1 Stat5a Stat5b Steap3 Stim1 Sting1
Stk10 Stk11 Stk36 Stk4 Stoml1 Sugp1 Sulf2 Sult1a1 Sun5 Susd6 Sval1 Syk Syngr1 Tagap1 Tagln2 Tal1 Tank Tas2r131 Tas2r139 Tbc1d32 Tbc1d4 Tbc1d7 Tbc1d8b Tbk1 Tbrg1
Tbxa2r Tcaf2 Tceanc2 Tcf21 Tcf3 Tcirg1 Tdp2 Tenm4 Tent2 Terc Tert Tet1 Tet2 Tfr2 Tfrc Tgfa Tgfb1 Tgfbi Tgfbr3 Thbd Thbs2 Themis Thoc1 Tifab Timd6
Timm13 Timp4 Tincr Tiparp Tk1 Tkfc Tle3 Tle4 Tlr4 Tlr5 Tlr7 Tlr8 Tlx1 Tm4sf20 Tmc7 Tmcc2 Tmem107 Tmem116 Tmem138 Tmem209 Tmem225 Tmem248 Tmem263 Tmem278 Tmem35a
Tmem45a Tmem74 Tmprss2 Tmprss6 Tnf Tnfaip3 Tnfaip8 Tnfaip8l1 Tnfaip8l2 Tnfrsf11a Tnfrsf11b Tnfrsf13b Tnfrsf13c Tnfrsf1a Tnfrsf21 Tnfsf11 Tnfsf12 Tnfsf13 Tnfsf13b Tnip1 Tnr Tnrc18 Tns3 Tnxb Tom1l2
Top2a Top2b Top3b Tox Tph2 Tpi1 Tpo Tpp2 Tppp3 Tpx2 Tradd Traf2 Traf3 Traf3ip2 Traf6 Trak1 Trap1 Trappc1 Trappc2l Trat1 Trex1 Trib1 Trim21 Trim37 Trim50
Trim58 Trim9 Trip10 Trip6 Trp53 Trp53bp1 Trp73 Trpc1 Tsc22d2 Tspan12 Tspan32 Tspan33 Ttc7 Ttc9 Ttll11 Ttll13 Twist2 Twsg1 Tyk2 Tyrobp Ube2n Ubqln4 Ubtf Ulk1 Ulk3
Unc13d Unc93b1 Ung Uros Usp21 Usp28 Vamp4 Vav1 Vav2 Vcan Vhl Vldlr Vnn3 Vps13b Vps33a Vps4a Vrk3 Was Wbp1l Wdfy3 Wdr27 Wipf1 Wnt2b Wnt3a Wrn
Wt1 Wwox Wwtr1 Xpo5 Xrcc5 Xrcc6 Yipf6 Zap70 Zbtb16 Zc2hc1b Zc3h12a Zc3h12c Zc3h8 Zcchc17 Zcrb1 Zdhhc13 Zeb1 Zfand2b Zfand6 Zfat Zfp14 Zfp142 Zfp160 Zfp236 Zfp281
Zfp354a Zfp36 Zfp36l2 Zfp488 Zfp521 Zfp629 Zfp871 Zfpm1 Zic2 Zic3 Zkscan7 Zp3r Zscan10
